GO term: forebrain radial glial cell differentiation
Species: Danio rerio
Database: Gene Ontology annotations
Description: The process in which neuroepithelial cells of the neural tube give rise to radial glial cells, specialized bipotential progenitors cells of the forebrain. Differentiation includes the processes involved in commitment of a cell to a specific fate.
Identifier: GO:0021861
Synonyms: radial glial cell differentiation in forebrain
Parent terms: is a radial glial cell differentiation; part of forebrain generation of neurons
Aspect: biological process
Evidence codes: ISS sequence or structural similarity

Genes annotated directly (2):
- mettl14 (methyltransferase 14, N6-adenosine-methyltransferase non-catalytic subunit): involved in, ISS
- mettl3 (methyltransferase like 3): involved in, ISS
